asymmetric cell division
Arabidopsis thaliana, Gene Ontology annotations

The asymmetric division of cells to produce two daughter cells with different developmental potentials. It is of fundamental significance for the generation of cell diversity.

Identifier: GO:0008356
Synonyms: asymmetrical cell division
Parent terms: is a cell division
Child terms with annotated genes: zygote asymmetric cell division (6)
Aspect: biological process
Evidence codes: IBA biological aspect of ancestor; IEA electronic annotation; IGI genetic interaction; IMP mutant phenotype

Genes annotated directly (14):
- HSFB4 (heat shock transcription factor B4): acts upstream of or within, IMP PMID:20171102
- MGP (C2H2 and C2HC zinc fingers superfamily protein): acts upstream of or within, IMP PMID:26494755
- TMM (Leucine-rich repeat (LRR) family protein): acts upstream of or within, IMP PMID:9684356 | involved in, IMP PMID:11090210
- AT4G31805 (WRKY family transcription factor): involved in, IGI with BASL PMID:21963668; IEA
- BASL (breaking of asymmetry in the stomatal lineage): involved in, IGI with AT4G31805 PMID:21963668
- AT1G14580 (C2H2-like zinc finger protein): acts upstream of or within, IMP PMID:26494755
- CDC2 (cell division control 2): acts upstream of or within, IGI with RBR1 PMID:23104828
- SHR (GRAS family transcription factor): acts upstream of or within, IMP PMID:10850497 | involved in, IBA
- RBR1 (retinoblastoma-related 1): acts upstream of or within, IGI with CDC2 PMID:23104828 | involved in, IMP PMID:22921914
- IDD4 (indeterminate(ID)-domain 4): acts upstream of or within, IMP PMID:26494755
- SCR (GRAS family transcription factor): acts upstream of or within, IMP PMID:26494755; IMP PMID:8756724 | involved in, IBA
- JKD (C2H2-like zinc finger protein): acts upstream of or within, IMP PMID:26494755
- AS1 (myb-like HTH transcriptional regulator family protein): acts upstream of or within, IMP PMID:15608337
- NUC (C2H2-like zinc finger protein): acts upstream of or within, IMP PMID:26494755

Genes annotated directly: involved in, IEA (4):
AT3G09730, AT5G08010, AT5G10890, AT5G61040

Further genes annotated to more specific terms (6):
CMT3 AT1G66830 AT2G01210 MET1 LNO1 AT1G25320
